Organism: Homo sapiens
Source: Enrichr library DisGeNET
Set type: genes associated with a disease
Resource: https://www.disgenet.org

Genes (118):
WNT5A CEP135 LGI4 RBBP8 CCDC88A TGFBR2 ATR EED FHL1 PRMT7 CDT1 LBR NSD1 SLC3A1 FOXP1 PREPL TGFB3 ATPAF2 ASXL2 ASPH EYA1 CDC45 ORC4 HYLS1 IGBP1
ACTA1 RET TGFB2 KAT6B MBD5 PCNT SF3B4 LAS1L ACTB KLHL7 MYMK ZNHIT3 TCOF1 LTBP4 DHCR24 TMEM70 RPS19 ERCC2 DSTYK CRPPA EDN1 FTO ITGA8 ABCC8 PRRX1
PIEZO2 NBN FZD2 EP300 HCCS NFIX CPAP MOGS ORC6 ALG9 SUZ12 ARCN1 OTUD6B SLC6A9 FOXE1 ASXL1 CEP152 CRLF1 DVL1 CCBE1 ANKRD11 GMNN COX7B HBA1 ESS2
DGCR6 SMOC1 DVL3 TCTN3 ZBTB24 DGCR8 FAM20C RNU4ATAC ERF LMNA CREBBP NDUFB11 COL13A1 ACTG1 HSD17B4 NSDHL RARB SPEG MRPS22 POLR1C ARNT2 PAX2 DGCR2 DIS3L2 HBA2
POLR1D GBA1 IBA57 UBE3B PLAGL1 AP3D1 SKI MGAT2 ABAT ORC1 FBN1 EZH2 TBX1 ADAMTS2 BCL11A HYMAI CDC6 KIF7

Gene set: Retrognathia
